Organism: Homo sapiens
Source: miEAA, miRWalk GO mature

microRNAs (297):
hsa-let-7a-5p, hsa-let-7b, hsa-let-7b-5p, hsa-let-7c, hsa-let-7c-5p, hsa-let-7d, hsa-let-7d-5p, hsa-let-7e, hsa-let-7e-5p, hsa-let-7f-5p, hsa-let-7g, hsa-let-7g-5p, hsa-let-7i, hsa-let-7i-5p, hsa-miR-1-3p, hsa-miR-100-5p, hsa-miR-101-3p, hsa-miR-101-5p, hsa-miR-103a-3p, hsa-miR-105-5p, hsa-miR-106a-5p, hsa-miR-106b-3p, hsa-miR-106b-5p, hsa-miR-107, hsa-miR-10a-5p,
hsa-miR-10b-5p, hsa-miR-1180-3p, hsa-miR-122-5p, hsa-miR-1224-3p, hsa-miR-1226-3p, hsa-miR-1227-3p, hsa-miR-1229-3p, hsa-miR-1236-3p, hsa-miR-124-3p, hsa-miR-125a-5p, hsa-miR-125b-2-3p, hsa-miR-125b-5p, hsa-miR-126-3p, hsa-miR-1260b, hsa-miR-128-3p, hsa-miR-1285-3p, hsa-miR-1287-5p, hsa-miR-129-2-3p, hsa-miR-129-5p, hsa-miR-1296-5p, hsa-miR-1301-3p, hsa-miR-1303, hsa-miR-130a-3p, hsa-miR-130b-3p, hsa-miR-130b-5p,
hsa-miR-132-3p, hsa-miR-133a-3p, hsa-miR-133b, hsa-miR-134-5p, hsa-miR-135a-5p, hsa-miR-135b-5p, hsa-miR-137-3p, hsa-miR-138-5p, hsa-miR-140-3p, hsa-miR-140-5p, hsa-miR-141-3p, hsa-miR-142-3p, hsa-miR-142-5p, hsa-miR-143-3p, hsa-miR-144-3p, hsa-miR-145-5p, hsa-miR-146a-5p, hsa-miR-146b-5p, hsa-miR-147a, hsa-miR-148a-3p, hsa-miR-148b-3p, hsa-miR-148b-5p, hsa-miR-149-3p, hsa-miR-149-5p, hsa-miR-150-5p,
hsa-miR-151a-3p, hsa-miR-151a-5p, hsa-miR-153-3p, hsa-miR-154-5p, hsa-miR-155-5p, hsa-miR-15a-5p, hsa-miR-15b-5p, hsa-miR-16-2-3p, hsa-miR-16-5p, hsa-miR-17-5p, hsa-miR-181a-3p, hsa-miR-181a-5p, hsa-miR-181b-5p, hsa-miR-181c-5p, hsa-miR-181d-5p, hsa-miR-182-5p, hsa-miR-183-5p, hsa-miR-184, hsa-miR-185-5p, hsa-miR-186-5p, hsa-miR-18a-3p, hsa-miR-18a-5p, hsa-miR-18b-5p, hsa-miR-191-5p, hsa-miR-192-5p,
hsa-miR-193a-3p, hsa-miR-193a-5p, hsa-miR-193b-3p, hsa-miR-194-5p, hsa-miR-195-5p, hsa-miR-196a-5p, hsa-miR-196b-5p, hsa-miR-197-3p, hsa-miR-198, hsa-miR-199a-3p, hsa-miR-199a-5p, hsa-miR-199b-5p, hsa-miR-19a-3p, hsa-miR-19b-1-5p, hsa-miR-19b-3p, hsa-miR-200a-3p, hsa-miR-200b-3p, hsa-miR-200c-3p, hsa-miR-202-3p, hsa-miR-203a-3p, hsa-miR-204-5p, hsa-miR-205-5p, hsa-miR-206, hsa-miR-208a-3p, hsa-miR-20a-5p,
hsa-miR-20b-5p, hsa-miR-21-3p, hsa-miR-21-5p, hsa-miR-210-3p, hsa-miR-211-5p, hsa-miR-212-3p, hsa-miR-214-3p, hsa-miR-215-5p, hsa-miR-216a-5p, hsa-miR-217-5p, hsa-miR-218-5p, hsa-miR-22-3p, hsa-miR-221-3p, hsa-miR-222-3p, hsa-miR-223-3p, hsa-miR-224-5p, hsa-miR-23a-3p, hsa-miR-23a-5p, hsa-miR-23b-3p, hsa-miR-24-3p, hsa-miR-25-3p, hsa-miR-26a-5p, hsa-miR-26b-5p, hsa-miR-27a-3p, hsa-miR-27b-3p,
hsa-miR-28-5p, hsa-miR-296-3p, hsa-miR-29a-3p, hsa-miR-29b-3p, hsa-miR-29c-3p, hsa-miR-301a-3p, hsa-miR-302a-3p, hsa-miR-302b-3p, hsa-miR-302c-3p, hsa-miR-302d-3p, hsa-miR-30a-3p, hsa-miR-30a-5p, hsa-miR-30b-5p, hsa-miR-30c-5p, hsa-miR-30d-5p, hsa-miR-30e-3p, hsa-miR-30e-5p, hsa-mir-31, hsa-miR-31-3p, hsa-miR-31-5p, hsa-miR-32-5p, hsa-miR-320a-3p, hsa-miR-320b, hsa-miR-320c, hsa-miR-324-3p,
hsa-miR-324-5p, hsa-miR-326, hsa-miR-328-3p, hsa-miR-330-3p, hsa-miR-330-5p, hsa-miR-331-3p, hsa-miR-331-5p, hsa-miR-335-5p, hsa-miR-337-3p, hsa-miR-338-3p, hsa-miR-339-5p, hsa-miR-33a-5p, hsa-miR-340-5p, hsa-miR-342-3p, hsa-miR-342-5p, hsa-miR-346, hsa-miR-34a-5p, hsa-miR-34b-3p, hsa-miR-34b-5p, hsa-miR-34c-5p, hsa-miR-361-3p, hsa-miR-361-5p, hsa-miR-362-3p, hsa-miR-365a-3p, hsa-miR-370-3p,
hsa-miR-372-3p, hsa-miR-373-3p, hsa-miR-374a-5p, hsa-miR-374b-5p, hsa-miR-375-3p, hsa-miR-378a-3p, hsa-miR-378a-5p, hsa-miR-378c, hsa-miR-379-5p, hsa-miR-380-5p, hsa-miR-383-5p, hsa-miR-409-3p, hsa-miR-421, hsa-miR-423-3p, hsa-miR-423-5p, hsa-miR-424-5p, hsa-miR-425-3p, hsa-miR-425-5p, hsa-miR-429, hsa-miR-449a, hsa-miR-449b-5p, hsa-miR-449c-5p, hsa-miR-450a-5p, hsa-miR-451a, hsa-miR-454-3p,
hsa-miR-455-3p, hsa-miR-483-3p, hsa-miR-483-5p, hsa-miR-484, hsa-miR-485-5p, hsa-miR-486-5p, hsa-miR-488-3p, hsa-miR-488-5p, hsa-miR-494-3p, hsa-miR-497-5p, hsa-miR-499a-5p, hsa-miR-500a-5p, hsa-miR-502-3p, hsa-miR-503-5p, hsa-miR-504-5p, hsa-miR-505-3p, hsa-miR-505-5p, hsa-miR-510-5p, hsa-miR-519a-3p, hsa-miR-519c-3p, hsa-miR-519d-3p, hsa-miR-520g-3p, hsa-miR-520h, hsa-miR-522-3p, hsa-miR-524-5p,
hsa-miR-532-3p, hsa-miR-548a-3p, hsa-miR-559, hsa-miR-562, hsa-miR-569, hsa-miR-590-3p, hsa-miR-605-5p, hsa-miR-608, hsa-miR-612, hsa-miR-613, hsa-miR-615-3p, hsa-miR-625-5p, hsa-miR-628-3p, hsa-miR-629-3p, hsa-miR-629-5p, hsa-miR-630, hsa-miR-633, hsa-miR-652-3p, hsa-miR-661, hsa-miR-663a, hsa-miR-671-5p, hsa-miR-675-5p, hsa-miR-7-5p, hsa-miR-708-5p, hsa-miR-744-5p,
hsa-miR-760, hsa-miR-765, hsa-miR-766-3p, hsa-miR-769-3p, hsa-miR-769-5p, hsa-mir-877, hsa-miR-877-3p, hsa-miR-877-5p, hsa-miR-9-5p, hsa-miR-92a-1-5p, hsa-miR-92a-3p, hsa-miR-92b-3p, hsa-miR-93-3p, hsa-miR-93-5p, hsa-miR-935, hsa-miR-940, hsa-miR-941, hsa-miR-96-5p, hsa-miR-98-5p, hsa-miR-99a-5p, hsa-miR-99b-3p, hsa-miR-99b-5p

microRNA set: GO0045944 positive regulation of transcription from rna polymerase ii promoter
